Compound: AZACYCLONOL
Species: Homo sapiens
Database: Probes & Drugs

Targets (10):
- HRH1 (histamine receptor H1): cellular pActivity 6.18
- CYP2D6 (cytochrome P450 family 2 subfamily D member 6 (gene/pseudogene)): biochemical pActivity 4.8
- SCN3A (sodium voltage-gated channel alpha subunit 3): biochemical pActivity 4.85
- LMNA (lamin A/C): biochemical pActivity 5.45
- SCN2A (sodium voltage-gated channel alpha subunit 2): biochemical pActivity 4.85
- MEN1 (menin 1): biochemical pActivity 5.05
- SCN1A (sodium voltage-gated channel alpha subunit 1): biochemical pActivity 4.85
- TGR: biochemical pActivity 4.3
- KMT2A (lysine methyltransferase 2A): biochemical pActivity 5.05
- RORC (RAR related orphan receptor C): biochemical pActivity 4.85
